Organism: Macaca mulatta
Source: Gene Ontology annotations
Aspect: biological process
Evidence codes: IBA biological aspect of ancestor; IEA electronic annotation; ISS sequence or structural similarity

Genes annotated directly (2):
- LILRB1 (leukocyte immunoglobulin like receptor B1): involved in, ISS
- TNFSF18 (TNF superfamily member 18): involved in, IBA; IEA

GO term: T cell proliferation involved in immune response
The expansion of a T cell population by cell division as part of an immune response.
Identifier: GO:0002309
Parent terms: is a T cell activation involved in immune response; is a T cell proliferation
